congenital myasthenic syndrome 12
Homo sapiens, Alliance of Genome Resources disease annotations

A congenital myasthenic syndrome characterized by autosomal recessive inheritance of onset of proximal muscle weakness in the first decade that generally responds well to acetylcholinesterase inhibitor treatment that has material basis in homozygous or compound heterozygous mutation in the GFPT1 gene on chromosome 2p13.

Identifier: DOID:0110660
Synonyms: CMS12; CMSTA1; congenital myasthenia 12 with tubular aggregates; Myasthenic Syndrome, Congenital, with Tubular Aggregates 1
Parent terms: is a autosomal recessive disease; is a congenital myasthenic syndrome
Evidence codes: IAGP association of genotype and phenotype; IEA electronic annotation

Associated genes (1):
- GFPT1 (glutamine--fructose-6-phosphate transaminase 1): implicated, IAGP | implicated via orthology, IEA based on Gfpt1 (Mmu)
